# response to metal ion

Organism: Homo sapiens
Source: Harmonizome dataset GO Biological Process Annotations 2023
Set type: biological process
Association: gene-biological process associations from curated gene annotations
Measurement: association by literature curation

Any process that results in a change in state or activity of a cell or an organism (in terms of movement, secretion, enzyme production, gene expression, etc.) as a result of a metal ion stimulus. (Gene Ontology, GO_0010038)

Genes (65):
HOMER1, SLC30A4, SEC31A, FGB, ADAM9, PPP1CA, SLC34A1, AHCYL1, TRPC3, NDRG1, SLC30A8, D2HGDH, FXN, IL1A, PPP3CA, ATP7B, AQP3, TRPC1, TNNT2, ZACN, ATP5F1D, KHK, CALM2, PPP2CB, ITPKA,
PEF1, GPHN, CALM3, CAV1, TRPV6, SNCA, CAPN3, SLC30A2, MT1X, FGG, SLC25A13, TFR2, HAAO, IMPA2, NEDD4, PLSCR1, MELTF, LOXL2, TTN, CRIP1, KCNMA1, PPP5C, HFE, PDCD6, BCL2,
HVCN1, PAM, TESMIN, MAPT, HAMP, SLC25A12, THBS1, PPP2CA, FGA, CALM1, SLC11A2, HIF1A, ITPR3, SLC30A3, ANXA11

Link: http://amigo.geneontology.org/amigo/term/GO_0010038
